Organism: Xenopus tropicalis
Source: Gene Ontology annotations
Aspect: molecular function
Evidence codes: IBA biological aspect of ancestor; IEA electronic annotation

Genes annotated directly: enables, IEA (8):
- dlg4 (discs, large homolog 4)
- jakmip2
- dlg1 (discs, large homolog 1)
- cdkn2d
- dlg2 (discs large homolog 2)
- jakmip1
- jakmip3
- dlg3 (discs, large homolog 3)

Genes annotated directly: enables, IBA (6):
- parp16 (poly(ADP-ribose) polymerase family member 16)
- LOC100496847
- myom1 (myomesin 1)
- parp8 (poly(ADP-ribose) polymerase family member 8)
- wwc3 (WWC family member 3)
- parp6 (poly(ADP-ribose) polymerase family member 6)

Further genes annotated to more specific terms (148):
- gprc5b (G protein-coupled receptor, class C, group 5, member B)
- cks1b
- sack1g (scaffolding CK1 anchoring protein G)
- cdk5r1
- ywhag (tyrosine 3-monooxygenase/tryptophan 5-monooxygenase activation protein gamma)
- prkrip1 (PRKR interacting protein 1)
- ptpn1 (protein tyrosine phosphatase non-receptor type 1)
- rhobtb2 (Rho related BTB domain containing 2)
- scrib (scribbled planar cell polarity protein)
- cnppd1 (cyclin Pas1/PHO80 domain containing 1)
- angpt1 (angiopoietin 1)
- frs3 (fibroblast growth factor receptor substrate 3)
- dok7 (docking protein 7)
- sh2b1 (SH2B adaptor protein 1)
- mapk8ip2
- pspn (persephin)
- ccnyl1 (cyclin Y like 1)
- ankrd2 (ankyrin repeat domain 2 (stretch responsive muscle))
- nell2 (neural EGFL like 2)
- cdc42 (cell division cycle 42)
- sack1h (scaffolding CK1 anchoring protein H)
- cavin2 (caveolae associated protein 2)
- rhoq (ras homolog family member Q)
- lrrc1 (leucine rich repeat containing 1)
- LOC116408406 (rho-related BTB domain-containing protein 2-like)
- dusp22a (dual specificity protein phosphatase 22-A)
- ptpn11 (protein tyrosine phosphatase, non-receptor type 11)
- LOC100498409
- rhoh (ras homolog family member H)
- gab2 (GRB2 associated binding protein 2)
- bcl10 (BCL10, immune signaling adaptor)
- cdk5r2
- pick1 (protein interacting with PRKCA 1)
- LOC100498128
- rnd3 (Rho family GTPase 3)
- shc4 (SHC (Src homology 2 domain containing) family member 4)
- sack1f (scaffolding CK1 anchoring protein F)
- rac3 (Rac family small GTPase 3)
- rgcc (regulator of cell cycle)
- nck2 (NCK adaptor protein 2)
- trib2 (tribbles pseudokinase 2)
- itgb1 (integrin subunit beta 1)
- inka1 (inka box actin regulator 1)
- rhou (ras homolog family member U)
- mst1 (macrophage stimulating 1)
- rhobtb1 (Rho related BTB domain containing 1)
- mapk8ip3
- tradd (TNFRSF1A-associated via death domain)
- frs2 (fibroblast growth factor receptor substrate 2)
- itgb2 (integrin subunit beta 2)
- nr3c1 (nuclear receptor subfamily 3 group C member 1)
- dusp22 (dual specificity phosphatase 22)
- irs2 (insulin receptor substrate 2)
- ppp1r12b (protein phosphatase 1 regulatory subunit 12B)
- prkab1
- sh2b2 (SH2B adaptor protein 2)
- nrtn (neurturin)
- pdcd10 (programmed cell death 10)
- incenp (inner centromere protein)
- LOC100487727 (protein phosphatase 1 regulatory subunit 12A)
- rhoc (ras homolog family member C)
- prkar1b
- LOC549936 (fibroblast growth factor receptor substrate 2)
- rb1cc1 (RB1 inducible coiled-coil 1)
- fbxo7 (F-box protein 7)
- ibtk
- LOC116406464
- prkag1
- crk (v-crk avian sarcoma virus CT10 oncogene homolog)
- atg101 (autophagy related 101)
- spdyc (speedy/RINGO cell cycle regulator family member C)
- prkag2
- cdc37 (cell division cycle 37)
- stap1 (signal transducing adaptor family member 1)
- sack1e (scaffolding CK1 anchoring protein E)
- LOC116411673 (speedy protein 1-A-like)
- lrba (LPS-responsive vesicle trafficking, beach and anchor containing)
- camk2n2
- lrrc7 (leucine rich repeat containing 7)
- sqstm1 (sequestosome 1)
- map3k7
- LOC100493724 (C-Jun-amino-terminal kinase-interacting protein 4)
- mapk8ip1
- crkl (v-crk avian sarcoma virus CT10 oncogene homolog-like)
- bank1 (B cell scaffold protein with ankyrin repeats 1)
- shc2 (SHC (Src homology 2 domain containing) transforming protein 2)
- artn (artemin)
- inka2 (inka box actin regulator 2)
- appl1 (adaptor protein, phosphotyrosine interacting with PH domain and leucine zipper 1)
- irs1 (insulin receptor substrate 1)
- acp4 (acid phosphatase 4)
- shc1 (SHC adaptor protein 1)
- bora
- rack1
- spdya (speedy/RINGO cell cycle regulator family member A)
- rhoa (ras homolog family member A)
- irs4 (insulin receptor substrate 4)
- axin2 (axin 2)
- sack1b (scaffolding CK1 anchoring protein B)
- rhog2 (RHOG family member 2)
- alkal2 (ALK and LTK ligand 2)
- sh2b3 (SH2B adaptor protein 3)
- prkar1a
- rac2 (Rac family small GTPase 2)
- nbea (neurobeachin)
- spag9 (sperm associated antigen 9)
- cav1 (caveolin 1)
- rnd1 (Rho family GTPase 1)
- ptpn5 (protein tyrosine phosphatase non-receptor type 5)
- prkab2
- gdnf (glial cell derived neurotrophic factor)
- nhsl1 (NHS like 1)
- alkal1 (ALK and LTK ligand 1)
- ptpn2 (protein tyrosine phosphatase, non-receptor type 2)
- ppp1r12c (protein phosphatase 1 regulatory subunit 12C)
- prkar2b
- prkag3
- rhov (ras homolog family member V)
- ppp1r12a (protein phosphatase 1 regulatory subunit 12A)
- dnaja3 (DnaJ heat shock protein family (Hsp40) member A3)
- spred3 (sprouty related, EVH1 domain containing 3)
- rhoa.2 (ras homolog gene family, member A, gene 2)
- prkar2a
- cpne3 (copine III)
- ppm1d (protein phosphatase, Mg2+/Mn2+ dependent 1D)
- cav2 (caveolin 2)
- nck1 (NCK adaptor protein 1)
- sack1d (scaffolding CK1 anchoring protein D)
- rhog (ras homolog family member G)
- ptpn11b (protein tyrosine phosphatase, non-receptor type 11, b)
- sack1c (scaffolding CK1 anchoring protein C)
- ptprr (protein tyrosine phosphatase receptor type R)
- shc3 (SHC adaptor protein 3)
- rhoj (ras homolog family member J)
- hmgxb4 (HMG box domain containing 4)
- trap1 (TNF receptor-associated protein 1)
- rhof (ras homolog family member F (in filopodia))
- actg1 (actin gamma 1)
- kif11 (kinesin family member 11)
- nell1 (neural EGFL like 1)
- trib1 (tribbles pseudokinase 1)
- cacul1 (CDK2-associated, cullin domain 1)
- erbin (apurinic/apyrimidinic endodeoxyribonuclease 1)
- ccny (cyclin Y)
- LOC116412094 (speedy protein 1-B-like)
- tnip1 (TNFAIP3 interacting protein 1)
- cblc (Cbl proto-oncogene C)
- angpt2 (angiopoietin 2)

GO term: kinase binding
Binding to a kinase, any enzyme that catalyzes the transfer of a phosphate group.
Identifier: GO:0019900
Parent terms: is a enzyme binding
Child terms with annotated genes: protein kinase binding (151)
